filopodium assembly
Homo sapiens, Harmonizome dataset GO Biological Process Annotations 2025

The assembly of a filopodium, a thin, stiff protrusion extended by the leading edge of a motile cell such as a crawling fibroblast or amoeba, or an axonal growth cone. (Gene Ontology, GO_0046847)

Link: http://amigo.geneontology.org/amigo/term/GO:0046847
Set type: biological process
Association: gene-biological process associations from curated gene annotations
Measurement: association by literature curation

Genes (18):
SPATA13, FGD1, SPEF1, SRGAP2, EZR, FGD3, ARHGEF4, FGD6, PPP1R9B, VSTM5, S1PR2, RAB17, FGD5, SPAG6, FGD2, DNM3, FMNL3, FGD4
